# ZNF212 (zinc finger protein 212)

Organism: Homo sapiens
Source: ChEA3 tissue library, all tissues
Content: genes co-expressed with the factor in samples of this tissue

Co-expressed genes (300):
AC090945.1, GLCCI1, RP11-286H14.4, TDRD7, FOXO1, METTL3, CYP2D8P, LUZP6, DNPEP, RP11-974F13.1, AP000344.4, PUM2, VAMP7, CTD-2336H13.1, PSME3, NPM1P19, CREB3, AC069282.6, RP11-478C6.2, ALKBH3, PIGV, INTS12, ZNF775, C19orf38, CTC-308K20.3,
TRMT2A, ELMO1, EEFSEC, IFT88, GLB1L, RPSAP45, PEX16, LOC440461, TBL3, RARS1, ARMC5, TNFRSF4, AC008914.1, EFCC1, SERBP1P1, KRT73, DCAF15, ZGPAT, ZNF18, SDSL, CH507-9B2.9, SLC4A1AP, GTF3C5, ERCC3, MTPN,
SYT10, RPS4XP14, TICAM1, CRIPT, PSMC1P5, RP11-201K10.3, HMGXB3, NFATC1, TEX30, ASIP, RP11-104G3.7, RPS16P5, GIMAP6, RPSA, TMEM79, PTPN23, MCM2, TRAF2, RHBDD3, CPTP, IRF3, CTB-50L17.10, SF3B4, EIF3F, TRPV2,
TNFSF11, TRIM17, DENND1C, STRN4, PRAF2, OXLD1, SMARCB1, RECQL5, ULK3, PLA2G4B, ZDHHC12, ADSS2, DDX49, GTF2H4, CTDNEP1, C12orf42, CPOX, GET4, ZNF548, MRPS22, ADISSP, TEX264, RPS3A, STK11IP, DNTTIP1,
HDHD5, RBM12B, RP11-242D8.2, STRBP, MSTO1, IPO4, HSF5, GLE1, TPM3P7, GBP2, DAZAP1, RPL5P11, ISCA1, PLEKHG4, RBM15B, KLHDC3, WRAP73, CTC-471F3.5, DHX37, WDR5, RBM10, SHISA5, KMT5C, SNX15, CHPT1,
RANBP3, FLI1, ARL2-SNX15, RIOX1, MBD3, HTATSF1, RP11-134G8.6, TRAPPC3, ELOF1, SLC35D1, RPS4XP11, RBM14, SF3A1, RPS3AP44, SF3A2, AC004967.7, ZNF777, NUBP2, IFI16, TACC3, RP11-15K19.2, RP11-834C11.7, MED16, CARD9, RP4-612B15.2,
RP11-183G22.1, ZC3H3, HNRNPM, DPM1, HMGB1P10, PCED1A, HERC5, NUP35, SELENOO, TRAFD1, UNC119, KLHL22, HOXA3, RP11-436H11.1, PCBP1, AP000357.4, SH2D1B, KDM2B, EEF1G, TMEM109, RASSF5, WDR25, AD000671.6, CSK, ZNF282,
TAF1C, ATAD3A, ZNF628, PHRF1, ISOC2, IL18, ALDH16A1, RELT, SERPINB6, NDOR1, GUCA1B, LYSMD2, REXO1, ITM2C, NOL6, PHF8, AC012314.1, AC012314.2, AC012314.3, AC012314.4, AC012314.5, AC012314.6, RBM42, ARL2BP, ZNF319,
RPS4X, ARHGAP4, TBX19, ARL6IP6, SIGIRR, DNAL4, IMPDH1, HNRNPC, MED22, TPT1, GRWD1, TRAPPC14, PPP1CC, NOP53, SAFB, FO538757.1, MLLT10P1, ARL5C, CCDC112, MTMR1, RPS2, INTS11, CCDC86, COPB2, ELF1,
RP11-147I3.1, PRCC, LRWD1, HCLS1, CT47A11, RAB35, MIS18BP1, ELOCP31, GGA3, DPP3, DHX38, PES1, RP11-322E11.1, RNF40, DPEP3, TBC1D17, SMARCD1, ORAI3, SAP25, SART1, PHF13, FPGS, PFKL, NME4, CHERP,
EHD1, TELO2, UBE2Q1, DUS3L, MUS81, HNRNPL, PIN1, DDRGK1, IKBKG, TSPYL6, WDR45, PPP6R1, RP1-89D4.1, RPS15AP1, C3orf86P, SMARCE1P1, PGGHG, MAN2C1, FBL, MICAL1, BAK1, OSBPL8, PCDHA6, EFNB1, TERF2IP,
XAB2, PYGO2, TAF6, RNF167, PTBP1, SNRPA, KCNK17, FAF1, PIK3IP1, RPSAP14, BABAM1, C11orf21, RP11-244J10.1, GCA, BET1L, TRABD, SNRPB, CDC37, GNB2, STK25, DCAF4L1, ELL, TRIM62, RP11-763B22.7, AC010468.1
